Organism: Homo sapiens
Source: Enrichr library Rummagene signatures
Set type: gene sets mined from supplementary tables of open-access papers
Resource: https://rummagene.com/

Labelled down (19):
- RALBP1 (ralA binding protein 1)
- RPL7 (ribosomal protein L7)
- CAMP (cathelicidin antimicrobial peptide)
- RGS2 (regulator of G protein signaling 2)
- LIF (LIF interleukin 6 family cytokine)
- SOCS3 (suppressor of cytokine signaling 3)
- SUB1 (SUB1 regulator of transcription)
- RPL6 (ribosomal protein L6)
- CASP4 (caspase 4)
- EHD2 (EH domain containing 2)
- GMFG (glia maturation factor gamma)
- LTF (lactotransferrin)
- DEFA5 (defensin alpha 5)
- LCN2 (lipocalin 2)
- CASP5 (caspase 5)
- RPS25 (ribosomal protein S25)
- TOMM7 (translocase of outer mitochondrial membrane 7)
- RPL24 (ribosomal protein L24)
- UBA52 (ubiquitin A-52 residue ribosomal protein fusion product 1)

Set: PMC2880427-bcr2472-S6.xls-core Down Edge weights-Unnamed 1
Study: PMC2880427
